floor plate
Danio rerio, ZFIN single-gene phenotypes, by affected structure or process

Multi-tissue structure that is the ventral-most aspect of the developing neural tube.  The floor plate is a specialized glial structure with secretory function that spans the rostral-caudal axis from the midbrain to the tail regions.  The floor plate is one of first structures that differentiate in the developing nervous system.

Identifier: ZFA:0000022
Synonyms: floorplate; fp
Parent terms: is a anatomical entity; is a multi-tissue structure; part of central nervous system
Child terms with annotated genes: floor plate spinal cord region (8); lateral floor plate (10); medial floor plate (5); floor plate rhombomere region (2); flexural organ (1)
Aspect: zebrafish anatomy

Genes whose perturbation gives this phenotype (55):
- dzip1 (DAZ interacting zinc finger protein 1): (motile cilium decreased amount) dzip1<ts294e/ts294e> ZDB-PUB-100525-11; (decreased size) dzip1<tm79a/tm79a> ZDB-PUB-970210-11; (patchy) dzip1<tm79a/tm79a> ZDB-PUB-970210-11; 5 more
- vangl2 (VANGL planar cell polarity protein 2): (ciliary basal body positional polarity) vangl2<hsc170Tg/hsc170Tg>; hsc105bTg/+; hsc185Tg/+ (TU) ZDB-PUB-220925-2; (establishment of planar polarity process quality) vangl2<m209/m209> ZDB-PUB-140617-9; (motile cilium disoriented) vangl2<tc240/tc240> ZDB-PUB-130905-5; 5 more
- dnaaf19 (dynein axonemal assembly factor 19): (morphology) dnaaf19<tn222a/tn222a> ZDB-PUB-970210-11
- psmd3 (proteasome 26S subunit, non-ATPase 3): (absent) WT + MO1-psmd3 ZDB-PUB-151109-1
- atxn7 (ataxin 7): (increased amount) AB + MO1-atxn7 ZDB-PUB-181118-11
- ndr1 (nodal-related 1): (decreased amount) ndr1<cz35/cz35> ZDB-PUB-151104-3
- rtn4b (reticulon 4b): (anterior region deformed) t10Tg + MO2-rtn4b ZDB-PUB-140513-98
- setb (SET nuclear proto-oncogene b): (decreased amount) ia10Tg + MO3-setb ZDB-PUB-210708-2
- scrib (scribble planar cell polarity protein): (establishment of planar polarity process quality) scrib<rw468/rw468> ZDB-PUB-140617-9
- nup214 (nucleoporin 214): (increased amount) AB/TU + MO2-nup214 ZDB-PUB-190613-3; (increased amount) AB/TU + MO1-nup214 ZDB-PUB-190613-3; (increased distribution) AB/TU + MO1-nup214 ZDB-PUB-190613-3; 1 more
- tdgf1 (teratocarcinoma-derived growth factor 1): (quality) tdgf1<m134/m134> (AB) ZDB-PUB-060503-2; (absent) tdgf1<tz257/tz257> ZDB-PUB-970210-12; (decreased size) tdgf1<m134/m134> (AB) ZDB-PUB-970210-14; 2 more
- ndr2 (nodal-related 2): (decreased size) ndr2<m294/m294> (AB) ZDB-PUB-970210-6; (decreased size) ndr2<m294/m294> (AB) ZDB-PUB-970210-10; (absent) ndr2<m294/m294> (AB) ZDB-PUB-000309-27; 14 more
- foxj1a (forkhead box J1a): (cilium decreased amount) WT + MO2-foxj1a ZDB-PUB-081121-12
- smad5 (SMAD family member 5): (increased width) smad5<dtc24/+> ZDB-PUB-000309-37
- dnaaf11 (dynein axonemal assembly factor 11): (cilium functionality) dnaaf11<fa20r/fa20r> ZDB-PUB-090429-9
- zmiz2 (zinc finger, MIZ-type containing 2): (increased width) WT + MO1-zmiz2 + MO4-tp53 ZDB-PUB-150429-15
- ccdc57 (coiled-coil domain containing 57): (cilium movement process quality) ccdc57<ouc2034/ouc2034> ZDB-PUB-230303-42; (maintenance of ciliary planar beating movement pattern disrupted) ccdc57<ouc2034/ouc2034> ZDB-PUB-230303-42
- znf703 (zinc finger protein 703): (motile cilium decreased amount) WT + MO1-znf703 ZDB-PUB-150904-15
- rfx4 (regulatory factor X, 4): (spatial pattern) rfx4<uw8013/uw8013> ZDB-PUB-171216-6
- stb: (morphology) stb<tb241b/tb241b> ZDB-PUB-970210-11; (quality) stb<tb241b/tb241b> ZDB-PUB-060503-2
- smad2 (SMAD family member 2): (aplastic) WT + MO1-smad2 ZDB-PUB-071129-9; (absent) ia16Tg + MO2-smad2 ZDB-PUB-141007-1
- tbxta (T-box transcription factor Ta): (quality) tbxta<b160/b160> (AB) ZDB-PUB-060503-2
- mib1 (MIB E3 ubiquitin protein ligase 1): (spatial pattern) mib1<ta52b/ta52b> (AB) ZDB-PUB-200910-9
- smad3a (SMAD family member 3a): (absent) ia16Tg + MO1-smad3a ZDB-PUB-141007-1
- cfy: (quality) cfy<mi1> ZDB-PUB-060503-2
- fzd3a (frizzled class receptor 3a): (establishment or maintenance of cell polarity decreased occurrence) fzd3a<rw689/rw689> ZDB-PUB-190429-3
- shha (sonic hedgehog signaling molecule a): (quality) shha<tq252/tq252> ZDB-PUB-060503-2; (hypoplastic) shha<tq252/tq252> ZDB-PUB-970210-11
- smad4a (SMAD family member 4a): (absent) ia16Tg + MO3-smad4a ZDB-PUB-141007-1
- dub (duboraya): (undulate) WT + MO1-dub ZDB-PUB-061020-8
- noto (notochord homeobox): (split) noto<n1/n1> ZDB-PUB-970812-3; (disorganized) WT + MO2-noto ZDB-PUB-101222-49; (decreased size) noto<m614/m614> (AB) ZDB-PUB-970210-6; 7 more
- gpc4 (glypican 4): (ciliated cell oriented towards floor plate anterior region) gpc4<m119/m119>; hsc5Tg ZDB-PUB-100330-5
- axin1 (axin 1): (quality) axin1<tm213/tm213> ZDB-PUB-060503-2
- sspo (SCO-spondin): (mislocalised) sspo<dmh4/+> ZDB-PUB-200511-1; (absent) sspo<icm13/icm13> ZDB-PUB-180731-1; (mislocalised) sspo<dmh4/dmh4> ZDB-PUB-200511-1
- catip (ciliogenesis associated TTC17 interacting protein): (undulate) WT + MO1-catip ZDB-PUB-140402-20
- josd1 (Josephin domain containing 1): (deformed) AB + MO1-josd1 ZDB-PUB-100105-30
- vasna (vasorin a): (absent) vasna<zf1059/zf1059> ZDB-PUB-151024-9
- bmp2b (bone morphogenetic protein 2b): (increased width) bmp2b<ta72a/ta72a> ZDB-PUB-000309-37
- odad3 (outer dynein arm docking complex subunit 3): (ciliary basal body mislocalised) WT + MO2-odad3 ZDB-PUB-131024-15
- dharma (dharma): (quality) dharma<th211/th211> ZDB-PUB-060503-2; (decreased size) dharma<m168/m168> (AB) ZDB-PUB-970210-14; (absent) dharma<m168/m168> (AB) ZDB-PUB-000309-27; 3 more
- gli1 (GLI family zinc finger 1): (decreased size) gli1<te370a/te370a> ZDB-PUB-970210-11; (decreased size) gli1<ts269/ts269> ZDB-PUB-970210-11; (decreased size) gli1<tm276b/tm276b> ZDB-PUB-970210-11; 3 more
- scube2 (signal peptide, CUB domain, EGF-like 2): (quality) scube2<ty97/ty97> ZDB-PUB-060503-2; (morphology) scube2<ty97/ty97> ZDB-PUB-050125-7
- gli2a (GLI family zinc finger 2a): (hypoplastic) gli2a<ty17a/ty17a> ZDB-PUB-970210-11; (hypoplastic) gli2a<ty119/ty119> ZDB-PUB-970210-11
- met (MET proto-oncogene, receptor tyrosine kinase): (secondary motor neuron decreased amount) zf35Tg + MO1-met + MO2-met ZDB-PUB-080801-12
- exp: (quality) exp<tu12/tu12> ZDB-PUB-060503-2; (morphology) exp<tu12/tu12> ZDB-PUB-970210-34
- dla (deltaA): (quality) dla<dx2/dx2> ZDB-PUB-060503-2
- foxh1 (forkhead box H1): (decreased size) foxh1<m768/m768> (AB) ZDB-PUB-970210-14; (absent) foxh1<ty68b/ty68b> ZDB-PUB-970210-11; (decreased size) foxh1<m768/m768> (AB) ZDB-PUB-970210-10; 4 more
- disp1 (dispatched RND transporter family member 1): (hypoplastic) disp1<tm15a/tm15a> ZDB-PUB-970210-11; (hypoplastic) disp1<tf18b/tf18b> ZDB-PUB-970210-11; (hypoplastic) disp1<ty60/ty60> ZDB-PUB-970210-11; 1 more
- bmp7a (bone morphogenetic protein 7a): (increased width) bmp7a<ty68a/ty68a> ZDB-PUB-000309-37
- fzd2 (frizzled class receptor 2): (undulate) WT + MO2-fzd2 + MO3-fzd2 ZDB-PUB-061020-8; (undulate) WT + MO2-fzd2 + MO3-fzd2 ZDB-PUB-010807-16
- ful: (quality) ful<tq279/tq279> ZDB-PUB-060503-2
- fbxo5 (F-box protein 5): (cell separated from floor plate cell) fbxo5<x1/x1> ZDB-PUB-130514-1; (cell increased size) fbxo5<x1/x1> ZDB-PUB-130514-1
- smo (smoothened, frizzled class receptor): (quality) smo<b641/b641> (AB) ZDB-PUB-060503-2
- ift88 (intraflagellar transport 88 homolog): (lacks all parts of type floor plate motile cilium) ift88<tz288/tz288> ZDB-PUB-130905-5
- smad3b (SMAD family member 3b): (absent) ia16Tg + MO3-smad3b ZDB-PUB-141007-1; (aplastic) WT + MO1-smad3b ZDB-PUB-071129-9
- foxa2 (forkhead box A2): (undifferentiated) WT + MO1-foxa2 ZDB-PUB-101222-49; (morphology) foxa2<tv53a/tv53a> ZDB-PUB-970210-11

Further genes annotated to more specific terms (13):
boc, kif11, nkx2.2a, gli2b, tbx16, gdf3, arnt2, tal2, stk36, wnt5b, olig2, gata2a, esco2
